nervous system process (GO:0050877)
Mus musculus, miEAA, GO Annotations indirect mature

microRNAs (130):
mmu-miR-541-5p, mmu-miR-706, mmu-miR-150-5p, mmu-miR-467f, mmu-miR-203-5p, mmu-miR-466o-3p, mmu-miR-878-5p, mmu-miR-139-5p, mmu-miR-362-5p, mmu-miR-30e-5p, mmu-miR-15a-5p, mmu-miR-301b-3p, mmu-miR-130a-3p, mmu-miR-155-5p, mmu-miR-710, mmu-miR-1960, mmu-miR-129-5p, mmu-miR-466p-3p, mmu-miR-873a-5p, mmu-miR-19b-3p, mmu-miR-1903, mmu-miR-466e-5p, mmu-miR-5125, mmu-miR-105, mmu-miR-145a-5p,
mmu-miR-3067-5p, mmu-miR-140-5p, mmu-miR-125b-2-3p, mmu-miR-672-3p, mmu-miR-297b-3p, mmu-miR-686, mmu-miR-291a-3p, mmu-miR-3110-5p, mmu-miR-124-3p, mmu-miR-376c-3p, mmu-miR-466q, mmu-miR-466m-5p, mmu-miR-466c-3p, mmu-miR-340-5p, mmu-miR-466p-5p, mmu-miR-3087-3p, mmu-miR-876-3p, mmu-miR-362-3p, mmu-miR-1187, mmu-miR-194-5p, mmu-miR-712-5p, mmu-miR-466e-3p, mmu-miR-148a-3p, mmu-miR-466i-3p, mmu-miR-5114,
mmu-miR-295-3p, mmu-miR-302a-3p, mmu-miR-451a, mmu-miR-343, mmu-miR-466a-3p, mmu-miR-302d-3p, mmu-miR-5112, mmu-miR-3961, mmu-miR-205-5p, mmu-miR-3106-5p, mmu-miR-1958, mmu-miR-3471, mmu-miR-324-3p, mmu-miR-130b-3p, mmu-miR-466b-3p, mmu-miR-5101, mmu-miR-539-5p, mmu-miR-128-3p, mmu-miR-34b-5p, mmu-miR-1971, mmu-miR-3475-3p, mmu-miR-149-5p, mmu-miR-344c-3p, mmu-miR-669c-3p, mmu-miR-1927,
mmu-miR-122-5p, mmu-miR-466m-3p, mmu-miR-19a-3p, mmu-miR-684, mmu-miR-190a-5p, mmu-miR-758-3p, mmu-miR-466k, mmu-miR-297a-5p, mmu-miR-344-3p, mmu-miR-1981-5p, mmu-miR-9-5p, mmu-miR-223-3p, mmu-miR-294-3p, mmu-let-7b-5p, mmu-miR-669m-5p, mmu-miR-329-3p, mmu-miR-425-5p, mmu-miR-466f-3p, mmu-miR-7b-5p, mmu-miR-1b-5p, mmu-miR-546, mmu-miR-509-5p, mmu-miR-17-5p, mmu-miR-466d-3p, mmu-miR-3103-3p,
mmu-miR-297b-5p, mmu-miR-96-5p, mmu-miR-467g, mmu-miR-3470b, mmu-miR-493-3p, mmu-miR-669f-3p, mmu-miR-466n-5p, mmu-miR-148b-3p, mmu-miR-466l-5p, mmu-miR-181a-5p, mmu-miR-466j, mmu-miR-297c-5p, mmu-miR-301a-3p, mmu-miR-466h-5p, mmu-miR-466n-3p, mmu-miR-188-5p, mmu-miR-24-3p, mmu-miR-136-5p, mmu-miR-3473c, mmu-miR-152-3p, mmu-miR-5133, mmu-miR-466d-5p, mmu-miR-3089-5p, mmu-miR-26a-5p, mmu-miR-182-5p,
mmu-miR-5127, mmu-miR-302b-3p, mmu-miR-466a-5p, mmu-miR-669m-3p, mmu-miR-466i-5p
